Organism: Escherichia coli K-12
Source: Gene Ontology annotations
Aspect: cellular component
Evidence codes: IBA biological aspect of ancestor; IDA direct assay; IPI physical interaction

Genes annotated directly (4):
- sucC (succinyl-CoA synthetase subunit beta): part of, IPI PMID:10625475; IDA PMID:8144675
- yahF (putative acyl-CoA synthetase YahF): part of, IBA
- sucD (succinyl-CoA synthetase subunit alpha): part of, IPI PMID:10625475; IDA PMID:8144675; IBA
- AllF: part of, IBA

GO term: succinate-CoA ligase complex (ADP-forming)
A heterodimeric enzyme complex, composed of an alpha and beta chain, most usually found in (but not limited to) bacteria. Functions in the TCA cycle, hydrolyzing succinyl-CoA into succinate and CoA, thereby forming ATP.
Identifier: GO:0009361
Synonyms: succinyl-CoA synthetase, ADP-forming
Parent terms: is a succinate-CoA ligase complex
